Myeloperoxidase Measurement
Homo sapiens, Enrichr library DisGeNET

Set type: genes associated with a disease
Resource: https://www.disgenet.org

Genes (11):
ATP6V1B2, C2, C2-AS1, CFH, MPO, NOTCH4, PPM1E, RNF43, SIRPB2, SMG8, TRIM37
